Organism: Mus musculus
Source: CellMarker 2.0
Tissue: Ovary
Condition: normal

Marker genes (3):
- Bgn (biglycan): experiment (PMID 32367190)
- Col1a1 (collagen, type I, alpha 1): experiment (PMID 32367190)
- Col1a2 (collagen, type I, alpha 2): experiment (PMID 32367190)

Cell type: Interstitial cell, Ovary
Cell Ontology: CL:0000178
Papers: Dissecting the initiation of female meiosis in the mouse at single-cell resolution. Cellular and molecular life sciences : CMLS 2020 (PMID 32367190)
